Organism: Mus musculus
Source: Gene Ontology annotations
Aspect: biological process
Evidence codes: IDA direct assay; IEA electronic annotation; IMP mutant phenotype; ISO sequence orthology; ISS sequence or structural similarity

Genes annotated directly (19):
- Abcc1 (ATP-binding cassette, sub-family C member 1): involved in, ISO; IEA
- Actr3 (ARP3 actin-related protein 3): involved in, ISO; IEA
- Cul4b (cullin 4B): involved in, IMP PMID:26025376
- Eif2b5 (eukaryotic translation initiation factor 2B, subunit 5 epsilon): involved in, ISS; IEA; ISO
- Eomes (eomesodermin): involved in, IMP PMID:30186101
- Hes5 (hes family bHLH transcription factor 5): involved in, IDA PMID:15156153
- Large1 (LARGE xylosyl- and glucuronyltransferase 1): acts upstream of or within, IMP PMID:16111892
- Lif (leukemia inhibitory factor): involved in, ISO
- Mfsd8 (major facilitator superfamily domain containing 8): acts upstream of or within, IMP PMID:27654426
- Naglu (alpha-N-acetylglucosaminidase (Sanfilippo disease IIIB)): acts upstream of or within, IMP PMID:12111813
- Nfix (nuclear factor I/X): acts upstream of or within, IMP (occurs in cerebellum; results in acquisition of features of astrocyte of the cerebellum) PMID:21800304 | involved in, IMP PMID:29106906
- Nkx2-2 (NK2 homeobox 2): acts upstream of or within, IMP (occurs in spinal cord ventricular layer; results in acquisition of features of astrocyte) PMID:19258013
- Notch1 (notch 1): involved in, ISO; IEA
- Nr3c1 (nuclear receptor subfamily 3, group C, member 1): involved in, IMP PMID:29890290
- Pax6 (paired box 6): acts upstream of or within, IMP (occurs in spinal cord ventricular layer; results in acquisition of features of astrocyte) PMID:19258013 | involved in, IMP PMID:30186101; ISO; IEA
- S100b (S100 protein, beta polypeptide, neural): involved in, IEA
- Sox6 (SRY (sex determining region Y)-box 6): involved in, ISO
- Stat3 (signal transducer and activator of transcription 3): involved in, IMP PMID:15156153
- Vps54 (VPS54 GARP complex subunit): involved in, IMP PMID:29890290

Further genes annotated to more specific terms (50):
Tlr4, Drd1, Mapk3, Lamc3, Ager, Lrp1, Cntf, Tal1, Gcm1, Sox9, Grn, Trem2, Ifng, Plp1, Abl2, Fpr2, App, Sox8, C1qa, Adora2a, Pou3f2, Ifngr1, Vim, Zeb2, Tnfrsf1a,
Agt, Shh, Ptpn11, Ror1, Lamb2, Il1b, Tspan2, Dll1, Psen1, C5ar1, Smo, Plpp3, Ror2, S100a9, Abl1, Kras, Nf1, Map2k1, S100a8, Fpr3, Mapk1, Egfr, Gm5849, Gfap, Ttc21b

GO term: astrocyte differentiation
The process in which a relatively unspecialized cell acquires the specialized features of an astrocyte. An astrocyte is the most abundant type of glial cell. Astrocytes provide support for neurons and regulate the environment in which they function.
Identifier: GO:0048708
Parent terms: is a glial cell differentiation; part of central nervous system development
Child terms with annotated genes: astrocyte development (39); forebrain astrocyte differentiation (2); astrocyte fate commitment (4); Bergmann glial cell differentiation (11)
